Organism: Homo sapiens
Source: LncTarD

Positively regulated targets (3):
- CRKL (CRK like proto-oncogene, adaptor protein): Oral squamous cell carcinoma, ceRNA(miR-761), cell proliferation(+); PMID 31298329
- ECM1 (extracellular matrix protein 1): Gastric cancer, exert an enhancer-like function, cell migration(+);cell invasion(+); PMID 30984243
- NUPR1 (nuclear protein 1, transcriptional regulator): Colorectal cancer, ceRNA(miR-637), cancer progression(+); PMID 30267804

Negatively regulated targets (3):
- CDKN1A (cyclin dependent kinase inhibitor 1A): Melanoma, histone modification, prognosis(-);cell proliferation(-); Ovarian cancer, histone modification, cell growth(-); PMID 29196104, 25203321, 25367941
- PTEN (phosphatase and tensin homolog): Gastric cancer, cell proliferation(+);cell cycle(+);tumorigenesis(+); Ovarian cancer, cell metastasis(-); PMID 30556865, 31957817
- DRP1: Esophagus squamous cell carcinoma, apoptosis process(+); PMID 30501006

Targets reported both ways (1):
- AKT1 (AKT serine/threonine kinase 1): Hirschsprung's disease, ceRNA(miR-637), cell proliferation(+);cell migration(+); Ovarian cancer, phosphorylation, cell metastasis(-); PMID 30062828, 31957817

Targets, other relation (4):
- BMI1 (BMI1 proto-oncogene, polycomb ring finger): Ovarian cancer, interact with protein, cell growth(-); PMID 25203321
- EZH2 (enhancer of zeste 2 polycomb repressive complex 2 subunit): Melanoma, interact with protein, prognosis(-);cell proliferation(+); PMID 29196104
- PDK1 (pyruvate dehydrogenase kinase 1): Esophageal cancer, interact with protein, cell proliferation(+);AKT signaling pathway(+); PMID 30178844
- STAT3 (signal transducer and activator of transcription 3): Colon cancer, phosphorylation, cell proliferation(+);apoptosis process(-); PMID 30290064

Regulator (lncRNA or gene): FALEC (focally amplified lncRNA regulator of ECM1)
